microRNA set: Huntington Disease
Species: Homo sapiens
Database: miEAA, HMDD precursor

microRNAs (17):
hsa-mir-200a hsa-mir-137 hsa-mir-22 hsa-mir-23a hsa-mir-19a hsa-mir-214 hsa-mir-200c hsa-mir-125b-1 hsa-mir-338 hsa-mir-132 hsa-mir-125b-2 hsa-mir-34a hsa-mir-150 hsa-mir-34b hsa-mir-146a hsa-mir-148a hsa-mir-10b
